Disease: hyperphosphatasia with impaired intellectual development syndrome 6
Species: Xenopus tropicalis
Database: Alliance of Genome Resources disease annotations
Description: A hyperphosphatasia with impaired intellectual development syndrome that has material basis in homozygous mutation in the PIGY gene on chromosome 4q22.
Identifier: DOID:0070437
Synonyms: GLYCOSYLPHOSPHATIDYLINOSITOL BIOSYNTHESIS DEFECT 12; glycosylphosphatidylinositol biosynthesis defect 40; GPIBD12; GPIBD40; HPMRS6; HYPERPHOSPHATASIA WITH INTELLECTUAL DISABILITY SYNDROME 6
Parent terms: is a hyperphosphatasia with impaired intellectual development syndrome
Evidence codes: IEA electronic annotation

Associated genes (1):
- pigy (phosphatidylinositol glycan anchor biosynthesis class Y): implicated via orthology, IEA based on PIGY (Hsa)
